GO term: positive regulation of integrin activation
Species: Macaca mulatta
Database: Gene Ontology annotations
Description: Any process that activates or increases the frequency, rate, or extent of integrin activation.
Identifier: GO:0033625
Synonyms: positive regulation of integrin complex activation
Parent terms: is a positive regulation of protein-containing complex assembly; is a regulation of integrin activation
Regulates: positively regulates integrin activation
Child terms with annotated genes: positive regulation of integrin activation by cell surface receptor linked signal transduction (1)
Aspect: biological process
Evidence codes: IEA electronic annotation

Genes annotated directly: involved in, IEA (7):
FERMT2, F7HJH1, PIEZO1, SKAP1, RAP1B, FERMT1, CXCL13

Further genes annotated to more specific terms (1):
- CDH17 (cadherin 17)
